Organism: Homo sapiens
Source: Enrichr library Rare Diseases AutoRIF ARCHS4 Predictions
Set type: genes associated with a disease
Resource: https://amp.pharm.mssm.edu/geneshot/

Genes (200):
ABL1 ADAMTS7 ADCY6 ADGRA2 ADGRA3 ADGRL2 AFDN ALDH7A1 AMOTL1 APBB2 ARHGEF17 ASAP3 B4GALNT4 BCL9 BOC BTBD7P1 CACHD1 CASK CBX1 CCDC8 CDH11 CDH2 CDON CHD7 CKAP4
CNOT12 CNTFR COL11A1 COL14A1 COL16A1 COL26A1 COL2A1 COL3A1 COL4A5 COL4A6 COL5A1 COL5A2 COLEC12 CRB2 CSNK1E CSRP2 DAG1 DBN1 DCHS1 DDR1 DENND2A DENND2B DLG5 DOCK1 EFNB1
EFNB2 EFS EMILIN3 EML1 EPHB2 EPHB3 EPHB4 EXTL3 FAT4 FBLN1 FBN3 FBXL7 FERMT2 FGD1 FGFR1 FGFR2 FJX1 FKBP10 FLRT2 FSTL1 FZD1 FZD2 FZD3 FZD7 GAS1
GJC1 GLI2 GLI3 GOLM1 GPC4 GPX8 HEPH HMGA2 HNRNPA1 HS6ST1 HTATSF1P1 IGDCC3 IGF2BP1 IGF2BP2 IGFBP2 IGSF3 IL17RD IRS1 ISYNA1 JAM3 KIRREL1 LAMA4 LAMB1 LAMB2 LAMC1
LLGL1 LRIG3 LRP2 LRP6 LRRN1 MACROH2A2 MDK MEGF10 MEGF8 MEST MFAP2 MID1 MPDZ MRC2 MYH10 NEO1 NFATC4 NLGN2 NOTCH3 NR2F1 NR2F2 NT5DC2 NXN NYNRIN OBSL1
P3H4 PARD3 PARVA PCDH18 PCGF2 PDZRN3 PKDCC PLEKHA5 PLEKHG4B POU3F3 PRRC2B PRTG PTGFRN PTGIS PTK7 PTMS PTPN13 PTPRG PTPRS PXDN RCN1 RCOR2 RP11-24B13.2 SALL1 SALL2
SCUBE1 SDC3 SDK2 SELENON SEPTIN11 SERPINH1 SFRP1 SH3PXD2B SHROOM3 SIX5 SKIDA1 SLIT2 SLIT3 SMO SOX12 SOX2 STON1 TCF7L1 TEAD1 TEAD2 TEAD3 TENM3 TENM4 TLE1 TMEM47
TMEM98 TMTC2 TPBG TRIL TSPAN11 TSPAN18 TSPAN6 TSPAN9 TYRO3 VANGL2 WASF3 WLS WSCD1 YAP1 ZFHX4 ZIC1 ZIC5 ZMYM3 ZNF219 ZNF423 ZNF462 ZNF521 ZNF532 ZNF618 ZNRF3

Gene set: Brachydactyly type A1
